GO term: aspartyl-tRNA aminoacylation
Species: Caenorhabditis elegans
Database: Gene Ontology annotations
Description: The process of coupling aspartate to aspartyl-tRNA, catalyzed by aspartyl-tRNA synthetase. The aspartyl-tRNA synthetase is a class-II synthetase. The activated amino acid is transferred to the 3'-OH group of an aspartic acid accetping tRNA.
Identifier: GO:0006422
Parent terms: is a tRNA aminoacylation for protein translation
Aspect: biological process
Evidence codes: IBA biological aspect of ancestor; IEA electronic annotation

Genes annotated directly (2):
- dars-1 (Aspartate--tRNA ligase, cytoplasmic): involved in, IEA; IBA
- dars-2 (Aminoacyl-transfer RNA synthetases class-II family profile domain-containing protein): involved in, IBA
